# endoplasmic reticulum tubular network membrane organization

Organism: Mus musculus
Source: Gene Ontology annotations
Aspect: biological process
Evidence codes: IBA biological aspect of ancestor; IEA electronic annotation; ISO sequence orthology; ISS sequence or structural similarity

A process that is carried out at the cellular level which results in the assembly, arrangement of constituent parts, or disassembly of the endoplasmic reticulum (ER) tubular network membrane.

Genes annotated directly (8):
- Rtn2 (reticulon 2 (Z-band associated protein)): involved in, IBA
- Rtn1 (reticulon 1): involved in, IBA
- Atl3 (atlastin GTPase 3): involved in, ISS; IEA; ISO
- Arl6ip1 (ADP-ribosylation factor-like 6 interacting protein 1): involved in, ISS; IBA; IEA; ISO
- Rtn4 (reticulon 4): involved in, ISS; IBA; IEA; ISO
- Atl1 (atlastin GTPase 1): involved in, ISS; IEA; ISO
- Atl2 (atlastin GTPase 2): involved in, ISS; IEA; ISO
- Rtn3 (reticulon 3): involved in, IBA

Identifier: GO:1990809
Parent terms: is a endoplasmic reticulum tubular network organization; is a endoplasmic reticulum membrane organization
